SLC16A8 (Homo sapiens): relations recorded in curated interaction databases

SLC16A8 interacts with ANLN (BioGRID) [PMID 31586073]; AURKB (BioGRID) [PMID 31586073]; CCNF (BioGRID) [PMID 33729478]; CHMP4B (BioGRID) [PMID 31586073]; CIT (BioGRID) [PMID 31586073]; CORO2A (BioGRID) [PMID 33961781]; DNAJB9 (IntAct/BioGRID/HPRD) [PMID 16169070]; DPP9 (BioGRID) [PMID 33961781]; ECT2 (BioGRID) [PMID 31586073]; FBXL13 (BioGRID) [PMID 29348145]; FOLR1 (BioGRID) [PMID 34185411]; KIF14 (BioGRID) [PMID 31586073]; KIF20A (BioGRID) [PMID 31586073]; KIF23 (BioGRID) [PMID 31586073]; LARP7 (BioGRID) [PMID 29845934]; MAP1B (BioGRID) [PMID 35777956]; MAP4K1 (BioGRID) [PMID 32640226]; MAP4K2 (BioGRID) [PMID 32640226]; MAP4K3 (BioGRID) [PMID 32640226]; MAP4K4 (BioGRID) [PMID 32640226]; MAP4K5 (BioGRID) [PMID 32640226]; MEPCE (BioGRID) [PMID 29845934]; MINK1 (BioGRID) [PMID 32640226]; NR3C1 (BioGRID) [PMID 31182584]; NTHL1 (BioGRID) [PMID 33961781].
SLC16A8 interacts with PLEKHA4 (BioGRID) [PMID 31091453]; PRC1 (BioGRID) [PMID 31586073]; PRKD2 (BioGRID) [PMID 30652415]; PRKN (BioGRID) [PMID 35509820]; PTPN21 (BioGRID) [PMID 28675297]; RAB1A (IntAct/BioGRID/HPRD) [PMID 16169070]; RECQL4 (BioGRID) [PMID 29229926]; SIRT1 (BioGRID) [PMID 33961781]; TP53 (BioGRID) [PMID 32807901]; TPTE (BioGRID) [PMID 28675297].